Disease: Primary physiologic amenorrhea
Species: Homo sapiens
Database: DisGeNET, all sources
UMLS: C0232939
Class: Disease or Syndrome

Score 0.1 to 0.3 (118):
FSHR, AR, CYP17A1, CYP19A1, NR5A1, GDF9, GNRHR, LHCGR, WT1, WNT4, NR0B1, AXL, BMPR1B, CAV1, CYB5A, DCC, DUSP6, EIF2B1, ESR1, ESR2, FGF8, FGFR1, FSHB, GATA4, GHR,
GNRH1, HSD17B4, SNHG14, ANOS1, KISS1, LEP, LEPR, MAP3K1, KMT2A, NDN, PCSK1, PEX1, PEX6, POLG, PPARG, PTPN11, RAD21, ROBO1, SNRPN, SOX9, SOX10, SRY, VAMP7, TAC3, TACR3,
MKRN3, CLPP, SMC1A, ITGA8, TP63, HESX1, FGF17, EIF2B4, EIF2B3, EIF2B2, EIF2B5, HERC2, SMC3, BMP15, HS6ST1, SEMA3E, SRA1, MKRN3-AS1, SLC25A13, STUB1, SEMA3A, STAG3, GTF2A1L, SMCHD1, LARS2,
ZFPM2, GPR161, SPIDR, NPAP1, FLRT3, NIPBL, NSMF, PSMC3IP, DHH, CDON, NIN, WWOX, MAGEL2, IL17RD, MSTO1, SETD5, CHD7, POLR3B, WDR11, HDAC8, TWNK, MRPS22, NUP107, DMRT3, PROK2,
POF1B, SPRY4, MCM8, KISS1R, LHX4, SYCE1, PROKR2, PWAR1, MCM9, CCDC141, STON1-GTF2A1L, SNORD115-1, FIGLA, FEZF1, SOHLH1, CISD2, PWRN1, SNORD116-1

Score below 0.1, mostly text-mined (11):
- BRD2 (bromodomain containing 2)
- SRD5A2 (steroid 5 alpha-reductase 2)
- FOXL2 (forkhead box L2)
- CD38 (CD38 molecule)
- CYP2B6 (cytochrome P450 family 2 subfamily B member 6)
- FOXO3 (forkhead box O3)
- HSD17B3 (hydroxysteroid 17-beta dehydrogenase 3)
- HTC2 (hypertrichosis 2 (generalized, congenital))
- TGFBR3 (transforming growth factor beta receptor 3)
- CPEB1 (cytoplasmic polyadenylation element binding protein 1)
- NANOS3 (nanos C2HC-type zinc finger 3)
